Organism: Homo sapiens
Source: ChEA3 tissue library, ovary
Content: genes co-expressed with the factor in samples of this tissue

Co-expressed genes (300):
TNFRSF17, RP11-553L6.3, CTC-534B23.1, ARPC3P1, PUDPP3, RPS3AP34, RP11-118D22.3, ACTRT2, RPL5P16, RSU1P3, RP4-673D20.6, CHCHD3P2, HNRNPA3P3, GS1-383H3.6, MARK2P17, AP003385.2, HNRNPA1P61, TSEN15P2, SEPTIN7P3, PRG2, TUBB8, SOCS5P5, HMGB3P26, SPDYE18, MTCO1P14,
HMGB3P6, GU182343.1, NDUFB4P9, AK4P6, RP11-707M1.7, RPL23AP91, C1QBPP1, RPS15AP18, RP11-568G20.2, MTND1P16, SMIM35, TRBV12-2, AC133551.1, CFAP144P1, RP11-383F6.1, AC073052.1, RP11-791G16.4, SNRPEP9, OR56A1, SHLD2P3, RP11-218E15.1, SETP10, RP11-54F2.1, POU5F1B, IQCC,
CTSE, PRKY, ZNF402P, KRT17P7, H1-9P, PVALB, KRT18P12, OR2A14, TUBA5P, TP53TG3F, CIMIP5, CDC42P5, BCL6B, RPS27P20, CYTIP, MRPL58, RP11-461G12.2, RPS18P13, RP11-95M15.2, RP11-263K4.1, NPM1P39, HOXC9, VEGFD, OR5BJ1P, RPS3AP40,
RP11-407P15.1, TPM4P1, EFCAB7, RP11-236F9.2, RP11-1H8.6, RP11-570G20.1, HSPD1P10, MTCO1P15, AIMP1P1, SIX3, FRG1DP, AKR1C5P, TTC3P1, RPL17P33, RP4-592A1.2, RP3-469D22.1, SYDE2, TVP23CP1, RPL9P30, RTL1, ASTL, BRDT, TCEAL6, RP6-22P16.1, RP1-27O5.3,
AMER2, AC009022.1, CAPS2, RP11-557J10.3, AADACL4, RPL7P21, NIP7P3, CH17-385C13.2, CYP4V2, AC009950.1, ANGPT4, ZSWIM3, TRPC5, CLEC19A, PCDHB7, PRDX3P1, RP11-172F4.2, TUBBP1, AC009506.2, RANP8, FRMPD4, GUSBP3, RP11-129H15.4, MRPL37P1, KRT8P48,
SLC46A2, ZFP64, RAC1P3, CTC-487M23.8, RCC2P4, RP11-318G8.2, CCDC159, DNAL4, KMO, AC130360.7, FLT3LG, TFAP2D, HLA-DRB7, AC073055.2, NDNF, RP11-149F8.3, RP11-619A10.1, IDH3A, TPT1P2, PCDHGB8P, RP11-181D18.4, RP11-644F5.15, SMCO2, RP11-210N13.1, TSPYL6,
H3P16, YPEL1, AP1AR, SEMA3F, CTC-539A10.7, GOLGA8O, CH17-264B6.3, GABARAPL3, TDRD6, AP000619.5, RPS3AP35, RP11-409K20.7, TAF1L, ABTB3, RP11-345I18.4, AC124312.1, RP11-40B20.1, OR7E28P, DCAF4L1, ST13P15, KCNA7, DHX29, SCYL3, SYF2, PM20D1,
ATAD5, CH17-60O17.11, IGHVII-44-2D, RARG, CNNM2, DIPK1B, MMACHC, CDK12, MRPS18AP1, AC025750.5, SACK1C, ENDOU, AL592183.1, RP11-350J20.9, ZNF471, RP11-467J12.2, FAM161A, DASS-23B5.1, CLEC4C, RP11-58A17.2, ADAM20P2, BORCS7, SAMTOR, RPL31P11, ZNF277,
AP000705.8, BORCS5, RP4-800G7.2, SVOPL, PRELID1P3, CFAP73, RP11-576C12.1, PAX2, RP11-848G14.5, ASB14, HIPK1, MTCO1P1, ITGAD, RP11-310N16.1, SMG9, RP11-295P9.2, C1orf115, IGKV1OR9-2, RP11-382B18.3, CCDC192, RP11-446E9.1, RP5-1099C19.2, RP11-468H14.1, SGK1, CYP3A43,
RP11-624J6.2, IGFL4, REDIC1, SCO1, KCNMB1, RP11-475E11.2, CLEC4A, OPALIN, RP11-15B24.5, RP11-506H20.2, TSPEAR, UBXN1, SV2C, AC012066.1, ANKRD62P1, KRT8P49, PFKFB2, PURA, OR1L3, SWSAP1, C3orf62, BX004987.1, BCAN, PLCH2, ZNF510,
C9orf72, ARB2A, NPM1P11, CAB39P1, TRMT10B, CLEC1A, NOCT, AP000347.2, ZNF782, WWOX, PRDM5, FTLP6, DISP2, AC013399.3, BEND2, GCM1, RPS18P6, ZNF765, HNRNPKP5, RP11-820K3.3, CH17-140K24.5, DDX43P1, RP13-1056D16.2, MEGF10, CENPB,
RP11-696L21.2, CTPS2, MORN1, DRD5, KLRG1, YBX1P1, TMEM239, CAGE1, AC008074.5, UGT1A11P, OR5P4P, ATE1OSP, IDSP1, CHCHD3, CTNNBL1, PMS2P10, RSBN1, UHRF2P1, CEP76, RP11-417L14.1, MTND5P12, RP11-15J10.8, PATZ1, BSND, KIAA1586

Transcription factor: AIRE (autoimmune regulator)
